Gene list: COMMD8
Species: Homo sapiens
Database: Enrichr library BioPlex 2017
Set type: proteins that physically interact with the named protein or belong to its complex
Resource: http://bioplex.hms.harvard.edu/

Genes (34):
- DENND10 (DENN domain containing 10)
- COG3 (component of oligomeric golgi complex 3)
- COG8 (component of oligomeric golgi complex 8)
- KIF2B (kinesin family member 2B)
- COMMD5 (COMM domain containing 5)
- COG6 (component of oligomeric golgi complex 6)
- CCDC93 (CCC complex scaffolding subunit CCDC93)
- BOLA1 (bolA family member 1)
- TFDP2 (transcription factor Dp-2)
- ODAD3 (outer dynein arm docking complex subunit 3)
- TFDP1 (transcription factor Dp-1)
- ATP9A (ATPase phospholipid transporting 9A)
- COMMD7 (COMM domain containing 7)
- COG2 (component of oligomeric golgi complex 2)
- VPS29 (VPS29 retromer complex component)
- COG7 (component of oligomeric golgi complex 7)
- FAM167A (family with sequence similarity 167 member A)
- COG5 (component of oligomeric golgi complex 5)
- COMMD10 (COMM domain containing 10)
- COMMD3 (COMM domain containing 3)
- E2F6 (E2F transcription factor 6)
- CCDC22 (CCC complex scaffolding subunit CCDC22)
- QSER1 (glutamine and serine rich 1)
- COG4 (component of oligomeric golgi complex 4)
- COMMD6 (COMM domain containing 6)
- VPS26C (VPS26 endosomal protein sorting factor C)
- COMMD4 (COMM domain containing 4)
- COG1 (component of oligomeric golgi complex 1)
- UBB (ubiquitin B)
- UIMC1 (ubiquitin interaction motif containing 1)
- VPS35L (VPS35 endosomal protein sorting factor like)
- COMMD9 (COMM domain containing 9)
- COMMD2 (COMM domain containing 2)
- COMMD1 (copper metabolism domain containing 1)
